GO term: regulation of actin polymerization or depolymerization
Species: Gallus gallus
Database: Gene Ontology annotations
Description: Any process that modulates the frequency, rate or extent of the assembly or disassembly of actin filaments by the addition or removal of actin monomers from a filament.
Identifier: GO:0008064
Parent terms: is a regulation of actin filament length; is a regulation of actin filament organization
Regulates: regulates actin polymerization or depolymerization
Child terms with annotated genes: regulation of actin filament polymerization (81); regulation of actin filament depolymerization (37)
Aspect: biological process
Evidence codes: IBA biological aspect of ancestor; IEA electronic annotation

Genes annotated directly (2):
- A0A8V1AH72: involved in, IBA; IEA
- SWAP70 (switching B cell complex subunit SWAP70): involved in, IEA

Further genes annotated to more specific terms (87):
- ABITRAM (actin binding transcription modulator)
- ACTN2 (actinin alpha 2)
- ADD1 (adducin 1)
- ADD2 (adducin 2)
- ADD3 (adducin 3 (gamma))
- ARF6 (ADP ribosylation factor 6)
- ARFGEF1 (ADP ribosylation factor guanine nucleotide exchange factor 1)
- ARHGAP18 (Rho GTPase activating protein 18)
- ARHGAP28 (Rho GTPase activating protein 28)
- ARPC5 (actin related protein 2/3 complex subunit 5)
- ARPC5L (actin related protein 2/3 complex subunit 5 like)
- BAG4 (BAG cochaperone 4)
- BAIAP2 (BAI1 associated protein 2)
- BAIAP2L1 (BAI1 associated protein 2 like 1)
- BAIAP2L2 (BAI1 associated protein 2 like 2)
- C15orf62 (C15orf62 homolog)
- CAPG (capping actin protein, gelsolin like)
- CAPZA1 (capping actin protein of muscle Z-line alpha subunit 1)
- CAPZA2 (capping actin protein of muscle Z-line alpha subunit 2)
- CAPZA3 (capping actin protein of muscle Z-line alpha subunit 3)
- CAPZB (capping actin protein of muscle Z-line beta subunit)
- CARMIL1 (capping protein regulator and myosin 1 linker 1)
- CDC42EP1 (CDC42 effector protein 1)
- CDC42EP2 (CDC42 effector protein 2)
- CDC42EP3 (CDC42 effector protein 3)
- CDC42EP4 (CDC42 effector protein 4)
- CRACD (capping protein inhibiting regulator of actin dynamics)
- CTTN (cortactin)
- CYFIP1 (cytoplasmic FMR1 interacting protein 1)
- CYFIP2 (cytoplasmic FMR1 interacting protein 2)
- CYRIA (CYFIP related Rac1 interactor A)
- DBN1 (drebrin 1)
- DBNL (drebrin like)
- FAM49B (family with sequence similarity 49 member B)
- FCHSD1 (FCH and double SH3 domains 1)
- FCHSD2 (FCH and double SH3 domains 2)
- FER (fer (fps/fes related) tyrosine kinase)
- FLII (FLII, actin remodeling protein)
- GBA2 (glucosylceramidase beta 2)
- GSN (gelsolin)
- HAX1 (HCLS1 associated protein X-1)
- HCLS1 (hematopoietic cell-specific Lyn substrate 1)
- HIP1R (huntingtin interacting protein 1 related)
- HSPB1 (heat shock protein family B (small) member 1)
- KANK1 (KN motif and ankyrin repeat domains 1)
- KANK3 (KN motif and ankyrin repeat domains 3)
- KANK4 (KN motif and ankyrin repeat domains 4)
- LATS1 (large tumor suppressor kinase 1)
- LIMA1 (LIM domain and actin binding 1)
- LMOD1 (leiomodin 1)
- LMOD2 (leiomodin 2)
- LMOD3 (leiomodin 3)
- LOC107056280 (drebrin-like)
- LOC419677 (protein FAM49A-like)
- MTPN (myotrophin)
- NCK1 (NCK adaptor protein 1)
- NCKAP1 (NCK associated protein 1)
- NCKAP1L (NCK associated protein 1 like)
- PAK3 (p21 (RAC1) activated kinase 3)
- PDXP (pyridoxal phosphatase)
- PFN2 (profilin 2)
- PFN3 (profilin 3)
- PLEK (pleckstrin)
- PLEKHH2 (pleckstrin homology, MyTH4 and FERM domain containing H2)
- PRKCE (protein kinase C epsilon)
- PTK2B (protein tyrosine kinase 2 beta)
- RLTPR (RGD motif, leucine rich repeats, tropomodulin domain and proline-rich containing)
- SCIN (scinderin)
- SH3BP1 (SH3 domain binding protein 1)
- SLIT2 (slit guidance ligand 2)
- SPTB (spectrin beta, erythrocytic)
- SPTBN1 (spectrin beta, non-erythrocytic 1)
- SPTBN2 (spectrin beta, non-erythrocytic 2)
- SSH1 (slingshot homolog 1 (Drosophila))
- SSH2 (slingshot protein phosphatase 2)
- SSH3 (slingshot protein phosphatase 3)
- SVIL (supervillin)
- TENM1 (teneurin transmembrane protein 1)
- TMOD1 (tropomodulin 1)
- TMOD2 (tropomodulin 2)
- TMOD3 (tropomodulin 3)
- TMOD4 (tropomodulin 4)
- TWF1 (twinfilin actin binding protein 1)
- TWF2 (twinfilin actin binding protein 2)
- VASP (vasodilator-stimulated phosphoprotein)
- VIL1 (villin 1)
- VILL (villin like)
